FAD binding
Homo sapiens, miEAA, miRPathDB GO Molecular function mature

microRNAs (2):
hsa-miR-6069, hsa-miR-892b
